G-protein activated inward rectifier potassium channel activity
Canis lupus familiaris, Gene Ontology annotations

Enables the transmembrane transfer of a potassium ion by an inwardly-rectifying voltage-gated channel, where the inward rectification is due to a voltage-dependent block of the channel pore by a G protein. An inwardly rectifying current-voltage relation is one where at any given driving force the inward flow of K+ ions exceeds the outward flow for the opposite driving force.

Identifier: GO:0015467
Synonyms: G protein activated inward rectifier potassium channel activity; G protein enhanced inward rectifier potassium channel activity; G-protein enhanced inward rectifier potassium channel activity; G-protein-activated inward rectifier potassium channel activity; G-protein-enhanced inward rectifier potassium channel activity
Parent terms: is a inward rectifier potassium channel activity
Aspect: molecular function
Evidence codes: IEA electronic annotation

Genes annotated directly (4):
- KCNJ3 (potassium inwardly rectifying channel subfamily J member 3): contributes to, IEA | enables, IEA
- KCNJ9 (potassium inwardly rectifying channel subfamily J member 9): contributes to, IEA | enables, IEA
- KCNJ6 (potassium inwardly rectifying channel subfamily J member 6): enables, IEA
- A0A8I3N421: enables, IEA
